# Familial afibrinogenemia

Organism: Homo sapiens
Source: Orphanet rare diseases and associated genes

Associated genes (3):
- FGA (fibrinogen alpha chain): disease-causing germline mutation(s), PMID:11460507 PMID:17295221
- FGB (fibrinogen beta chain): disease-causing germline mutation(s), PMID:11460507 PMID:17295221
- FGG (fibrinogen gamma chain): disease-causing germline mutation(s), PMID:11460507 PMID:17295221

Identifier: ORPHA:98880
Parent terms: is a Congenital fibrinogen deficiency
